Organism: Homo sapiens
Source: ChEA3 tissue library, all tissues
Content: genes co-expressed with the factor in samples of this tissue

Co-expressed genes (300):
SCML2P2 RP11-266L9.6 B3GLCT ZNF718 RP11-51L5.7 SRP9 FRS2 LCN10 RPS3AP34 ZNF154 MLLT11 CENPC PAIP2 PTBP2 FNBP1L CBX5 SUMO2 PIGW EIF1B RCN2 CXADR RO60 WNK3 BKGD NREP
C9orf72 ZNF254 EIF4E SSXP10 C18orf32 HSP90B2P ZNF701 HDAC2 ERN1 CNN3 PFN2 YWHAQ ZNF708 DPH3 STRAP GGPS1 CPA6 ZDHHC17 PSPHP1 RFX3 STMN1 CTD-3214H19.16 SNRPB2 CCDC90B RNF34
HSDL1 ZBED5 WSB1 ATXN10 MGA TERF1P5 BTF3L4 SOX11 LRRC49 VBP1 RUFY3 CALM2 PPM1AP1 GET1 MCOLN3 TUBA1A ZNF286A PCDH11Y ANAPC10 ARMCX4 TULP4 GSTA4 RBMXP4 FAM135A YWHAZ
FRG1KP MAPK1IP1L CDH8 ZNF670 PCDHB2 SUMO1 CRMP1 MORF4L1 CENPCP1 HDAC9 CCNHP1 SRP14 ZNF148 WDSUB1 ZNF714 PRPF38A APOOP5 UBE2V2 RPSAP51 C2orf69 SCAMP1 HECTD2 CEP44 ZNF780B ZNF626
CSRNP3 SKP1 FBXO21 PCDHA9 MARCHF6 PSMC6 ARMH4 LYRM2 FAUP2 TCEAL9 KIAA1586 QRSL1 ANAPC13 DPYSL2 ZNF124 MAP2 SOX6 MOB4 SARNP UBE2D3 AL365202.1 CSNK1A1 GNG2 HNRNPH2 CNEP1R1
RP11-217O12.1 RSPRY1 MRPL42 AC011043.1 ZNF880 CLASP2 FKBP3 MTCO3P21 TET1 RP11-191H23.1 ST6GALNAC5 CEP170P1 ST8SIA1 ZNF611 POLI TMSB15A TCEAL7 C11orf58 SMARCAD1 ZNF462 AC009963.3 TBPL1 MED21 RP11-313J2.1 PCCA
ZFAND6 DLD CRIPT HNRNPDL ZC4H2 KLHL9 COMMD3 RCHY1 MTRNR2L12 ST8SIA2 TMSB15B TRDMT1 SPAST FGF13 KHDRBS2 TBC1D32 TTC3 RUNX1T1 PHACTR2 ZNF91 MSMO1 UBA6 ZNF107 ZFP82 TCEAL8
ENAH SUB1 SNCAIP GIPC2 KLHL28 CD200 CEP170 CREB1 RP11-123N4.4 XX-CR54.1 DPH6 IFT81 WASF1 SGIP1 MAGEH1 ATAT1 MTERF1 PURG BCAS2 LAMTOR3 ORC4 TOGARAM1 ZNF682 FEZ1 TP53BP1
HSF2 DAAM1 LNPK AP1S2 GTF2H2C_2 CEP57L1 UBE2E3 AASDHPPT HNRNPA1L2 RP1-161N10.1 ZNF460 TMEM184C NOVA1 TMEM41B PIK3R3 TUBB3 MORN4 BTBD10 MORF4L2 ARID2 ZNF22 CCDC82 SSBP2 KMT2E PDE6A
ADCY10P1 RP11-341N2.5 LHB SEPTIN7 SLC39A10 AREL1 DCTN6 RRAGB NAA16 GDAP1 GSX2 PRR4 RPL21P135 RPL35AP15 SETP12 GNAI3 AC007326.1 CTD-2542C24.2 CACUL1 UBE2D1 ZNF876P DNAJA1 BMPR1A INA FZD3
MMADHC SRBD1 PCDHB5 SDHDP2 ATRX UBE2B C17orf75 AC007906.1 GPR150 POU5F2 MYEF2 BET1 MBIP CDH2 ARMC1 CSPG4P5 MITD1 PPP2R3C VTA1 JAKMIP2 TTC21B RGPD1 DYNC1I2 HMGN3 SLC35G1
EPHA3 AK4 RP11-598P20.3 ZNF253 DYNLT1 ZNF527 IQCB2P RANBP6 LRRC37A4P PACRGL IDH1 JKAMP MAGED4B POLR2K ZNF280C MEGF10 XPR1 TUBB2B ZNF680 KCNT2 MRFAP1L1 ABHD14A RNF2 RARS2 PPIP5K2

Transcription factor: HDX (highly divergent homeobox)
